# INTS7

Organism: Homo sapiens
Source: Enrichr library BioPlex 2017
Set type: proteins that physically interact with the named protein or belong to its complex
Resource: http://bioplex.hms.harvard.edu/

Genes (18):
- FNDC4 (fibronectin type III domain containing 4)
- TNFRSF17 (TNF receptor superfamily member 17)
- NTRK3 (neurotrophic receptor tyrosine kinase 3)
- CLEC14A (C-type lectin domain containing 14A)
- TOR1AIP2 (torsin 1A interacting protein 2)
- HLA-DPA1 (major histocompatibility complex, class II, DP alpha 1)
- PDCD1 (programmed cell death 1)
- TMEFF1 (transmembrane protein with EGF like and two follistatin like domains 1)
- MGRN1 (mahogunin ring finger 1)
- NRG1 (neuregulin 1)
- FAF2 (Fas associated factor family member 2)
- VSIG4 (V-set and immunoglobulin domain containing 4)
- SCN3B (sodium voltage-gated channel beta subunit 3)
- SPACA1 (sperm acrosome associated 1)
- CD79B (CD79b molecule)
- IL13RA2 (interleukin 13 receptor subunit alpha 2)
- PMEL (premelanosome protein)
- VSIG1 (V-set and immunoglobulin domain containing 1)
